# epigenetic regulation of gene expression

Organism: Saccharomyces cerevisiae S288C
Source: Gene Ontology annotations
Aspect: biological process
Evidence codes: IBA biological aspect of ancestor; IDA direct assay; IEA electronic annotation; NAS non-traceable author statement

A process that modulates the frequency, rate or extent of gene expression through chromatin remodeling either by modifying higher order chromatin fiber structure, nucleosomal histones, or cytosine methylation of DNA. Once established, this regulation may be maintained over many cell divisions. It can also be heritable in the absence of the instigating signal.

Genes annotated directly (12):
- ACS2 (acetate--CoA ligase ACS2): involved in, NAS PMID:26527276
- CDC19 (pyruvate kinase CDC19): involved in, NAS PMID:26527276
- FPR4 (peptidylprolyl isomerase FPR4): involved in, IDA PMID:16959570
- HDA1 (histone deacetylase HDA1): involved in, IBA
- HOS2 (histone deacetylase HOS2): involved in, IBA
- INO80 (chromatin-remodeling ATPase INO80): involved in, IEA
- SAM1 (methionine adenosyltransferase SAM1): involved in, NAS PMID:26527276
- SAM2 (methionine adenosyltransferase SAM2): involved in, NAS PMID:26527276
- SER3 (phosphoglycerate dehydrogenase SER3): involved in, NAS PMID:26527276
- SER33 (phosphoglycerate dehydrogenase SER33): involved in, NAS PMID:26527276
- SHM2 (glycine hydroxymethyltransferase SHM2): involved in, NAS PMID:26527276
- SPT16 (chromatin-remodeling protein SPT16): involved in, IEA

Complexes and other annotated entities (1):
- SESAME metabolic enzyme complex: involved in, NAS PMID:26527276

Further genes annotated to more specific terms (131):
PAF1, RIF1, MCM5, SUB2, ZDS2, HTA2, ESC2, MMS1, ISW2, BRE2, UBP10, SIR4, SPT23, POL30, SIR1, NUP60, SCP160, RTT105, ESC1, MGA2, IES3, HIF1, ORC6, YKU70, RRP8,
ELF1, RTT101, SNF2, IFH1, FUN30, PNC1, MCM7, SPP1, HTA1, JHD2, LRS4, ORC2, NUP84, ORC5, RAP1, BRE1, SET1, RAD6, RTT106, ESA1, ESC8, DLS1, NET1, YKU80, NUP2,
RPD3, ZDS1, SPT10, SWD1, NUP170, DIA2, STH1, NNT1, MCM10, SPT4, HRT1, MCM3, NPL6, SDC1, FOB1, ORC3, LGE1, HST2, SAS5, NPT1, SPT2, IRC5, NUP133, ISW1, HTZ1,
SAS3, SCS2, SIR2, TOP1, SAS2, HST3, IRS4, MEC3, YAF9, NAT4, DOT1, SWD3, CDC53, SAS4, SIR3, RKR1, ADA2, SHG1, ASF1, YTA7, NSI1, SET3, GTR1, SKP1, SWD2,
NUP120, ORC1, YPL216W, YCS4, ABF1, RNA1, MRC1, SPT21, ELG1, ASF2, GAS1, NUP145, TOF2, SUM1, ITC1, SWR1, ORC4, HAT1, DOT6, CDC14, HDA3, HST4, HOS1, HAT2, MSH2,
CDC34, SDS3, HST1, MPS3, SWP82, NAM7

Identifier: GO:0040029
Synonyms: regulation of gene expression, epigenetic
Parent terms: is a chromatin remodeling; is a regulation of gene expression
Child terms with annotated genes: negative regulation of gene expression, epigenetic (128); positive regulation of gene expression, epigenetic (7)
